interhyal cartilage
Danio rerio, ZFIN single-gene phenotypes, by affected structure or process

The interhyal is a small rod-like element that connects the ventral and dorsal parts of the hyoid arch. It articulates laterally with the posterior end of the epihyal and medially at the cartilaginous junction between the hyomandibula and the symplectic. It remains cartilaginous in adult zebrafish and other cypriniforms.

Identifier: ZFA:0001511
Synonyms: interhyal bone; stylohyal
Parent terms: is a pharyngeal arch cartilage; part of ventral hyoid arch
Aspect: zebrafish anatomy

Genes whose perturbation gives this phenotype (10):
- chn: (absent) chn<b146> (AB) ZDB-PUB-961014-987
- gpc4 (glypican 4): (chondrocyte decreased amount) gpc4<hi1688Tg/hi1688Tg> ZDB-PUB-161203-3
- edn1 (endothelin 1): (absent) edn1<tf216b/tf216b> (AB) ZDB-PUB-130711-1
- alcama (activated leukocyte cell adhesion molecule a): (absent) WT + MO4-alcama ZDB-PUB-101122-3
- mef2ca (myocyte enhancer factor 2ca): (fused with ceratohyal cartilage) mef2ca<b1086/b1086> ZDB-PUB-220923-8; (fused with hyosymplectic cartilage) mef2ca<b1086/b1086> ZDB-PUB-220923-8
- wls (Wnt ligand secretion mediator): (chondrocyte decreased amount) wls<c186/c186> ZDB-PUB-161203-3
- ednrab (endothelin receptor type Ab): (aplastic) WT + MO1-ednrab ZDB-PUB-061229-1
- l1camb (L1 cell adhesion molecule, paralog b): (fused with hyosymplectic cartilage) WT + MO2-l1camb ZDB-PUB-101122-3; (fused with ceratohyal cartilage) WT + MO2-l1camb ZDB-PUB-101122-3
- wnt9a (wingless-type MMTV integration site family, member 9A): (chondrocyte decreased amount) wnt9a<zf754/zf754> ZDB-PUB-161203-3
- brpf1 (bromodomain and PHD finger containing, 1): (shape) brpf1<t20002/t20002> ZDB-PUB-080515-4
